Organism: Homo sapiens
Source: Harmonizome dataset HMDB Metabolites of Enzymes
Set type: metabolite
Association: protein-metabolite associations by manual literature curation
Measurement: association by literature curation

Genes (34):
- CES1 (carboxylesterase 1)
- APOC3 (apolipoprotein C3)
- CPT1B (carnitine palmitoyltransferase 1B)
- LPL (lipoprotein lipase)
- CETP (cholesteryl ester transfer protein)
- APOE (apolipoprotein E)
- LIPF (lipase F, gastric type)
- MOGAT3 (monoacylglycerol O-acyltransferase 3)
- LIPE (lipase E, hormone sensitive type)
- LIPC (lipase C, hepatic type)
- LIPG (lipase G, endothelial type)
- APOA1 (apolipoprotein A1)
- PLB1 (phospholipase B1)
- CPT1A (carnitine palmitoyltransferase 1A)
- MTTP (microsomal triglyceride transfer protein)
- PNPLA4 (patatin like domain 4, phospholipase and triacylglycerol lipase)
- APOA5 (apolipoprotein A5)
- PNLIPRP1 (pancreatic lipase related protein 1)
- MOGAT1 (monoacylglycerol O-acyltransferase 1)
- CD36 (CD36 molecule (CD36 blood group))
- SLC27A1 (solute carrier family 27 member 1)
- CEL (carboxyl ester lipase)
- APOB (apolipoprotein B)
- CPT2 (carnitine palmitoyltransferase 2)
- DGAT2 (diacylglycerol O-acyltransferase 2)
- PNLIP (pancreatic lipase)
- APOA4 (apolipoprotein A4)
- P4HB (prolyl 4-hydroxylase subunit beta)
- PNPLA3 (patatin like domain 3, 1-acylglycerol-3-phosphate O-acyltransferase)
- PNLIPRP2 (pancreatic lipase related protein 2 (gene/pseudogene))
- DGAT1 (diacylglycerol O-acyltransferase 1)
- MGLL (monoglyceride lipase)
- LIPA (lipase A, lysosomal acid type)
- MOGAT2 (monoacylglycerol O-acyltransferase 2)

Gene list: TG(22:5(4Z,7Z,10Z,13Z,16Z)/22:5(7Z,10Z,13Z,16Z,19Z)/o-18:0)
Link: http://www.hmdb.ca/metabolites/HMDB55132
